Hyperekplexia hereditary
Homo sapiens, Enrichr library Rare Diseases AutoRIF ARCHS4 Predictions

Set type: genes associated with a disease
Resource: https://amp.pharm.mssm.edu/geneshot/

Genes (200):
KIAA0513, LMTK3, PACSIN1, CAMK2A, CADM3, FBXL16, MAP2, SEPTIN3, DLGAP1, CHN1, RAB11FIP4, FAM131B, LMTK1, SNPH, NDRG4, DUSP8, VAMP2, GAS7, ADGRB2, KCNC1, PCSK1N, SV2B, HTR5A, SLC22A17, PHYHIP,
NLRP1, SULT4A1, NCAM1, STMN3, CELF3, MAPK8IP2, RIMS3, ABCA2, HECTD4, WBP2, PPP2R2C, SYT11, BSN, SRCIN1, CACNG7, PLEKHB1, KCNJ9, SNAP25, SNAP91, GABBR1, STXBP1, SCN3B, ATP6V0A1, LYNX1, GABRA1,
NYAP1, MAPK4, DIRAS2, NISCH, OLFM1, PDZD4, NPTXR, RAP1GAP, PNMA8B, KIF21B, EPB41L1, NAP1L5, MAPK8IP1, CAMK2N1, ATP2B2, ENO2, SPOCK2, SYNJ1, PTPN5, GRIN1, RUNDC3A, CEND1, CAMKK2, NCDN, THRA,
MTURN, SCN2A, SERINC1, CPLX2, SPRYD3, VSNL1, CAMTA2, NRXN2, B3GAT1, MAPK8IP3, IQSEC1, TMEM151B, APBA2, MAP1A, CA11, TOLLIP, CAMK1D, OGDHL, APBA1, IDS, LONRF2, EVL, GDI1, DLG4, NDFIP1,
CALM3, RAB3A, SPTAN1, SLC12A5, GNAO1, SLC8A2, CLCN4, NAPB, MAPT, PNMA2, PPP2R5B, TPPP, MCF2L, MADD, TNK2, CRTC1, ZNF365, SLC17A7, ARNT2, IQSEC3, UNC13A, NSG2, HPCAL4, PPM1L, TSHR,
RPH3A, SYN1, GPRASP1, DNAJB2, TUBB4A, SEPTIN4, DNM1, SCN2B, SCAMP5, DOCK3, LGI3, GNAT1, NFASC, CLIP3, CLSTN3, MAST1, SLC1A2, SCG3, ATP1A3, SLC6A1, KCNC3, FAIM2, CDK5R2, RASGRF1, ASPNAT,
MAPRE3, SYP, JPH4, KCNA2, TMEM59L, SYT7, CNTN1, ATP9A, APLP1, NMNAT2, TSPAN7, TIAM1, DGKZ, JPH3, FRRS1L, SV2A, KIF3C, ARHGEF4, KIF1A, AK5, BRSK1, RP5-1187M17.10, ABAT, APBB1, KIF5A,
ABR, CALM1, SPTBN4, TMOD2, SNCB, SYN2, PSD, PREPL, ATCAY, UNC13C, RAB6B, PEX5L, RAP1GAP2, GABRG2, AGAP2, KCNQ2, STX1B, RAB3C, SYT1, FAM168A, SCD5, DNAJC6, SLC6A17, CACNA1I, MGRN1
